increased eating frequency
Mus musculus, Mouse Genome Informatics, Mammalian Phenotype annotations of single-gene genotypes

increase in the number of discrete instances of initiation of eating over time, regardless of amount eaten

Identifier: MP:0011945
Parent terms: is a abnormal eating frequency

Genes whose perturbation gives this phenotype (2):
- Tafa1 (TAFA chemokine like family member 1): Tafa1<tm1(KOMP)Vlcg>/Tafa1<tm1(KOMP)Vlcg> PMID:31689372
- Rhbdf1 (rhomboid 5 homolog 1): Rhbdf1<tm1.1Mfm>/Rhbdf1<tm1.1Mfm> PMID:23969955
